Organism: Homo sapiens
Source: ChEA3 tissue library, adipose
Content: genes co-expressed with the factor in samples of this tissue

Co-expressed genes (300):
POU2AF1, NOS1, SLC35E3, SRRM1P3, KCNA7, MUC17, AL023806.1, MROH7, CA5A, RNFT2, ABHD12B, AC092933.4, CALB1, GOLGA6L1, CFAP74, RP11-432M8.5, PCDH11X, AC009299.4, REXO1L1P, GABRP, ZNF554, ATXN3, FAM169BP, SH2D3A, DAO,
AGBL1, IYD, CASP14, NIBAN3, CATSPERG, C12orf76, CRX, RP1L1, RP11-240B13.2, MUC12, CCDC125, HHLA1, SCGB3A2, OR7D2, UNC80, FSIP2, HAMP, BSND, CHRNB4, KRT42P, SLC6A11, HAP1, ZNF519, AVPR1B, MAB21L3,
ERVW-2, PTGES3L, FRK, TFAP2D, KIF6, ADGRF1, ZNF556, RP5-1000K24.2, ATP9B, HELB, LRRK1, MPIG6B, ZNF665, SULT1B1, TMEM212, OLA1P3, SGSM1, PRR30, P2RX5-TAX1BP3, C2orf81, ANKLE1, SULT2A1, DUOX2, CACNG8, DPYSL5,
RP11-566K19.12, CEACAM22P, NEDD4, FUT3, C2CD3, KPNA5, MAS1, NPAP1P4, ANKRD36BP2, PCSK5, SLC27A5, CFAP97D1, VWA3B, ITIH6, ZNF620, CFAP92, TMEM182, RTBDN, PGM5P2, GRM2, CYSLTR1, FAM221B, C10orf71, CFAP54, TNFRSF9,
LRRD1, ASTN2, PCDH11Y, STRC, MIPOL1, MCF2L2, IRGM, LRTOMT, MDS2, AL354828.1, NPAP1, HMGB1P39, HHLA2, RP11-169L17.3, SLC6A20, RP11-231P20.2, RP11-342M3.2, CCDC150, UTS2B, FAM228B, COX6B2, LRRC57, C13orf42, OPHN1, ZNF670-ZNF695,
SFTPB, C4orf36, MTCO1P1, MUC3A, STK33, ZNF774, ZKSCAN3, NADSYN1, ADAMTSL3, HRG, PACRGL, RPAP2, AC026369.1, AC110926.4, SPATA31A7, HTR1D, RASEF, MUC4, ZDHHC22, ZNF793, SPATA31D1, RP11-93M12.1, CTD-2311M21.2, SLC13A5, LIN28A,
GOLGA6L6, MORN3, WFDC1, GOLGA6L7, ORC4, CYB5R5, TBC1D32, PTCHD1, SIAH3, WDPCP, PARP15, CACNA1B, FAM227A, CCDC27, NCMAP, PLEKHD1, PEX26, ACBD7, NPAP1P6, TBC1D8B, FOXB1, HYKK, C4BPB, AL356289.1, FAM241A,
MYT1L, MAST1, SLC44A3-AS1, RPS6KA5, KCNJ9, IDO2, STMND1, OTOG, HYPK, GNG4, SLC19A4P, SFT2D2, ADAM3A, AP1S3, FTO, CTB-134H23.3, KCNJ6, CCDC122, AGBL4, TMEM45A, GAB4, ODF2L, RP11-455G16.1, CYP2B6, RP11-153I24.5,
ST8SIA2, MYLK3, LINC02898, TEX9, RILPL2, INTU, BLOC1S6, ZFP42, SPIRE2, TCF23, MED15P9, POU5F1, GSX1, RP11-1023L17.2, L2HGDH, RP11-382D8.5, ZC3H12D, GPR82, RP11-483E23.2, MTRFR, MTND5P35, KYNU, KIAA1328, TTC16, KIR3DX1,
HYDIN, RP11-624J6.2, TMEM116, SAXO5, RP11-75A9.1, CACNA1F, PDE6A, SLC12A3, TMEM52B, IGHVII-30-43, ODAD1, PCDHA9, PRR20C, SPC25, SLC22A8, KIR3DL2, LMX1B, ARL10, SCN2B, TSPAN10, SLCO1A2, RHBG, IZUMO2, RP11-823P9.3, PLA2G4D,
ADAM29, WTIP, GSG1, C5AR2, SLC26A8, DCDC1, UGT3A1, NBPF9, CIMIP5, MORC4, RP11-526A4.1, BCL2L14, RP11-797H7.1, MOBP, ZNF713, TERB1, ASIC4, OR7E94P, CYP3A5, ZNF365, FAR2P1, ZNF716, PROM2, AC079753.4, CYB5R4,
ZC3H11D, GRM4, RIMS2, FUT2, SHISA9, ZAN, VSIG1, CFAP251, FGD5P1, BCAS4, GABRB2, NAT16, REL, AC012513.4, HERC2P5, PLA2G2F, UPB1, PRR23B, APOC2, HERC2P8, NCAN, OR6D1P, AP005901.1, U82695.5, S100A7A

Transcription factor: GFI1B (growth factor independent 1B transcriptional repressor)
